Organism: Homo sapiens
Source: GenCC gene-disease validity submissions

Genes (1):
- SYNJ1 (synaptojanin 1): moderate (autosomal recessive, Ambry Genetics); strong (autosomal recessive, Genomics England PanelApp); strong (autosomal recessive, Labcorp Genetics (formerly Invitae)) PMID:23804563 PMID:23804577; strong (autosomal recessive, PanelApp Australia) PMID:23804563 PMID:23804577

Disease: early-onset Parkinson disease 20
Identifier: MONDO:0014233
